microRNA set: negative regulation of blood vessel diameter
Species: Homo sapiens
Database: miEAA, miRPathDB GO Biological process mature

microRNAs (6):
- hsa-miR-126-3p
- hsa-miR-133a-5p
- hsa-miR-133b
- hsa-miR-135a-5p
- hsa-miR-146a-5p
- hsa-miR-199a-5p
